Organism: Rattus norvegicus
Source: Gene Ontology annotations
Aspect: biological process
Evidence codes: IMP mutant phenotype; ISO sequence orthology; ISS sequence or structural similarity

Genes annotated directly (4):
- Nr3c1 (nuclear receptor subfamily 3, group C, member 1): involved in, IMP PMID:19437411
- Adora1 (adenosine A1 receptor): acts upstream of or within, ISO
- Ager (advanced glycosylation end product-specific receptor): involved in, ISO
- Fmr1 (fragile X messenger ribonucleoprotein 1): involved in, ISS; ISO

GO term: negative regulation of long-term synaptic depression
Any process that stops, prevents or reduces the frequency, rate or extent of long term synaptic depression.
Identifier: GO:1900453
Synonyms: down regulation of long term synaptic depression; down-regulation of long term synaptic depression; downregulation of long term synaptic depression
Parent terms: is a negative regulation of biological process; is a positive regulation of synaptic transmission; is a regulation of long-term synaptic depression
Regulates: negatively regulates long-term synaptic depression
